GO term: tRNA decay
Species: Bos taurus
Database: Gene Ontology annotations
Description: The chemical reactions and pathways resulting in the breakdown of tRNA, transfer RNA, a class of relatively small RNA molecules responsible for mediating the insertion of amino acids into the sequence of nascent polypeptide chains during protein synthesis.
Identifier: GO:0016078
Synonyms: tRNA breakdown; tRNA catabolic process; tRNA catabolism; tRNA degradation
Parent terms: is a tRNA metabolic process; is a RNA catabolic process
Child terms with annotated genes: tRNA surveillance (6)
Aspect: biological process
Evidence codes: IEA electronic annotation

Genes annotated directly (1):
- POP1 (POP1 homolog, ribonuclease P/MRP subunit): involved in, IEA

Further genes annotated to more specific terms (6):
EXOSC2, TRNT1, ZCCHC7, EXOSC9, EXOSC8, EXOSC3
